# pseudohypoparathyroidism type 1B

Organism: Homo sapiens
Source: Rat Genome Database disease ontology annotations
Evidence codes: IAGP association of genotype and phenotype; IDA direct assay; IEP expression pattern

A pseudohypoparathyroidism characterized by isolated renal parathyroid hormone (PTH) resistance resulting in hypocalcemia, hyperphosphatemia and elevated PTH levels that has material basis in mutations that alter the methylation pattern of GNAS on 20q13.32. Mutations in GNAS, GNAS-AS1, and STX16 have been shown to alter the methylation pattern of GNAS.

Genes annotated directly (4):
- GHSR (growth hormone secretagogue receptor): IAGP from ClinVar PMID:17595244
- GNAS (GNAS complex locus): IAGP from ClinVar; IAGP from OMIM; IAGP from ClinVar PMID:10980525; 8 more
- GNAS-AS1 (GNAS antisense RNA 1): IAGP from OMIM
- STX16 (syntaxin 16): IAGP from OMIM

Identifier: DOID:0080222
Synonyms: PHD1b; PHD Ib; PHP1B; PHP IB; pseudohypoparathyroidism type IB
Parent terms: is a pseudohypoparathyroidism
